Compound: BU 224 hydrochloride
Species: Homo sapiens
Database: Probes & Drugs

Targets (12):
- CYP3A4 (cytochrome P450 family 3 subfamily A member 4): biochemical pActivity 4.9
- CYP2D6 (cytochrome P450 family 2 subfamily D member 6 (gene/pseudogene)): biochemical pActivity 4.7
- MAOB (monoamine oxidase B): biochemical pActivity 5.07
- CYP1A2 (cytochrome P450 family 1 subfamily A member 2): biochemical pActivity 5.7
- MAOA (monoamine oxidase A): biochemical pActivity 5.11
- LMNA (lamin A/C): biochemical pActivity 5.25
- ALDH1A1 (aldehyde dehydrogenase 1 family member A1): biochemical pActivity 4.55
- PMP22 (peripheral myelin protein 22): biochemical pActivity 4.72
- CHRM1 (cholinergic receptor muscarinic 1): biochemical pActivity 4.62
- KDM4E (lysine demethylase 4E): biochemical pActivity 4.47
- NISCH (nischarin): biochemical pActivity 8.8
- ALOX15 (arachidonate 15-lipoxygenase): biochemical pActivity 5.0
